Organism: Xenopus laevis
Source: Gene Ontology annotations
Aspect: molecular function
Evidence codes: ISS sequence or structural similarity

Genes annotated directly (1):
- ppp1cb.L (protein phosphatase 1, catalytic subunit, beta isozyme L homeolog): enables, ISS

GO term: myosin-light-chain-phosphatase activity
Catalysis of the reaction: myosin light-chain phosphate + H2O = myosin light chain + phosphate.
Identifier: GO:0050115
Synonyms: [Myosin light-chain]-phosphatase activity
Parent terms: is a phosphoprotein phosphatase activity
